folic acid metabolic process
Drosophila melanogaster, Gene Ontology annotations

The chemical reactions and pathways involving folic acid, pteroylglutamic acid. Folic acid is widely distributed as a member of the vitamin B complex and is essential for the synthesis of purine and pyrimidines.

Identifier: GO:0046655
Synonyms: folate metabolic process; folate metabolism; folic acid metabolism; vitamin B9 metabolic process; vitamin B9 metabolism; vitamin M metabolic process
Parent terms: is a folic acid-containing compound metabolic process; is a dicarboxylic acid metabolic process
Aspect: biological process
Evidence codes: IBA biological aspect of ancestor

Genes annotated directly (1):
- Dhfr (Dihydrofolate reductase): involved in, IBA
